# Dopaminergic A13 group

Organism: Mus musculus (genes given as human orthologs)
Source: Harmonizome dataset Allen Brain Atlas Adult Mouse Brain Tissue Gene Expression Profiles
Set type: tissue
Association: gene-tissue associations by differential expression of gene across tissues
Measurement: gene expression by in situ hybridization

High expression (626):
HCRT ANKRD2 TLR9 PMCH TRIP6 ADCY7 DAPL1 MOSPD2 SELP VPS28 IL27RA NKAIN2 ADRA2A NAGS ZNF519 ZBTB5 CCL24 ABRACL RAB39B MSH4 DAB2 MMP20 ORMDL1 ANKRD22 DARS2
GART SLC16A5 TRHR CRYBG2 AP1G2 ADAM21 S100A13 STK31 GPR50 CLPP PIGL AIMP1 SYPL2 PIK3IP1 IL13RA2 NENF AKR1C4 IBA57 BBS1 LIN28B ALDH1A3 KDELR2 ZNF25 PRPF19 DNAJC10
RAVER1 LY96 EBPL RNF224 ZNF362 RPL31 SULT2B1 GUCD1 POLR1D CIB2 RD3 ATXN7L3B ECEL1 SERINC4 SDHA BICDL2 UCHL3 ALK TPO UNC93A IFIT1 PAPLN WDR35 CYP1A1 OOEP
TMX1 MAP1S LRRC72 WNT16 FMNL3 CD300LD ATAD5 REV3L UBL4B RPS27A MGAT4A AFP BRD1 CISH NSUN6 RIPK2 CTXN2 OTX1 GEMIN6 HSPE1 OS9 TBPL2 UTP14C PLA2G1B ITGA10
PSMG1 ANKRD9 ZCCHC3 PFN4 DDX24 B3GNT1 ATOH1 XIRP2 RRP7A ZPBP PSPN DYNLRB1 LRRC15 TFR2 CPLANE1 CORO2A PHF13 NAPEPLD PMS2 NTPCR SLC44A2 FAM53C ZNF407 SSR4 CEACAM20
A1BG XRRA1 USP29 SLC35F2 GNB3 GRPR CLDN23 URI1 TCHHL1 UCN3 SLIRP TMX4 BTBD7 CHD1L PHRF1 TLN2 WFDC5 RGR RPP40 LARGE2 RFC5 N4BP1 PRELID1 SETDB1 NOPCHAP1
THAP4 NEMP2 XPC CYYR1 BMPER GASK1A TAS2R16 SYCE3 CHEK2 ITPRID1 TLX2 DDX55 PLOD2 RSPH3 PACC1 PASK PAK1IP1 MARS2 SCN7A APOA5 RRM2B TDRD6 PTH1R MCFD2 BLOC1S2
OBSCN FBXO17 MGAT2 CFAP77 AURKC TRAPPC14 SHC2 KLHL21 CLEC4G ITGA8 GRAMD1A NEO1 EPO NIPAL3 GLIPR2 PSME1 GNAI2 RMDN2 EPM2AIP1 OTP LARS2 PFDN5 ASCL2 CPB2 ZMYM5
RIMKLB RUNX3 POLDIP3 CPXM1 PRAP1 MORC3 GALR1 GALNS ATE1 CHCHD1 REG4 PANX1 FARP1 AGXT2 EEF1G USP34 SART1 MARCO PARP4 SLC1A4 TENT5A ITGAD ADAM30 GREM1 ANKRD65
TMEM106C ACADSB RBM44 PDXK UQCC2 ALDH1B1 TACR3 CIB3 GTF2A1L GALNT2 UPK1A CSAD WSB1 PXYLP1 C1QTNF7 PTK6 C4orf33 FAM149A EPPIN-WFDC6 RPL3L SMYD3 NFKB1 SLC9B2 RPAP1 AASDHPPT
ADAM29 EHHADH ELF1 ADRA2C CLCA4 RNASEK ZSCAN20 HIP1R CBX7 CDK5RAP3 CHD5 CPA4 NTSR2 NFYA LRRC10 TTC5 HAP1 TMEM186 GPR101 RPN2 IFNLR1 PLAAT1 PROKR1 SPINK1 ARVCF
DACH2 RGN PCSK1 HOGA1 SASH3 CHAF1B OR1I1 USP27X NEU2 DNAJB9 SRSF1 STXBP4 SETD5 SARS1 TEX22 RDH12 COLEC11 ASIC3 MARCHF3 BANK1 HAAO PRKAR1B OXT AMY2B VGLL2
TOP3A PARM1 POT1 SERP2 GAP43 FAIM GPALPP1 TMEM126A TBC1D10C NPVF ZNF226 CYBB SMAD5 MTX2 DOCK6 PRPSAP2 MAIP1 POLR2A INTS3 RUFY2 CPSF4 DNAJB8 DPEP2 SNAPC1 WDR64
YRDC GPLD1 RAD9B TERB1 OR8D4 MAJIN MOSMO SFXN1 KIRREL2 BAG2 STOX1 ZNF23 SLC37A1 CCDC138 ATG2B NLRP9 ERG PNMA8B IRF8 TRA2B AP4M1 LIN9 DEFB116 COL6A6 RPL13
RTL5 ALPK3 MAPK1IP1L ZAP70 SAMHD1 ICAM1 RPL14 LGALS12 TGFB1 IFI44L ADAMTS15 PCDH8 FFAR2 SPATA24 SERPINF2 GTF2H2 ST7 PITHD1 NEU3 ACIN1 GRAP ANKRD1 CSN2 FXYD6 TYROBP
CRYZL1 FGF14 RAB27B OXNAD1 PGRMC1 DNAAF9 ZNF112 BLCAP CCT5 MCM8 OTOP3 MAGOHB DICER1 TAOK2 PPY IL33R ATP1B4 PNOC AMHR2 SNCAIP TRAF3IP2 NOS3 ONECUT1 C9orf40 L1CAM
RP1L1 DEDD COX19 RWDD2A GDF15 VSIG10L CTTNBP2NL VAX1 MRM2 KIF6 HYPK CIRBP UPP2 ASAH1 MAPT HOXA4 VTI1B TPMT ERICH3 CLCN5 EEF2KMT EED SUFU TYW1 PLIN4
TNFRSF13C LSM2 COL22A1 ART5 ARMC2 TLL2 GOSR1 SPX ZFYVE16 SPEM2 HMCN1 TNFRSF10A LRIT2 ZC2HC1B FOXM1 BEX4 C3orf70 TRO FCRLA SMG7 DAXX SYF2 SARAF CDC7 SENP7
NEUROG3 CGREF1 SUN5 MICOS13 KLHL29 CEP68 ACMSD HOXB1 ADAM17 SIRAL2 VPS72 HGD SLC12A4 TYR PRMT1 ERCC3 GPI SBSN GRID1 CETN1 GLG1 FIGLA CD163 MESD SLC13A1
XPO1 TMEM87B GCK CAPN6 GFER PRF1 LPCAT1 MINAR2 AIDA AHCY PCDH17 OR5A1 HOXA10 ADGRG1 RAC3 RCN1 GALNT5 TXNDC17 KCNH6 MARCHF7 NAT8B CD180 FASTKD1 RCHY1 XPR1
FTSJ3 NHLH1 TMEM121 SLC13A5 CNPY3 SLC49A4 TMEM179B ZBTB21 KLK5 NR0B1 CCDC158 LETMD1 WTIP TUBGCP3 STARD3NL PCDH9 ULK3 ZCCHC17 DCAF6 ALX3 HERC1 SPCS1 ALDOB C2CD4C SYT5
SLC22A17 ESR2 TIMM29 CCT4 KCNIP4 TM7SF3 SLC46A2 ADAMTS3 LOC101929327 ABCB7 DYNC2H1 DYNC2LI1 TAF1 MVK C5 SGO2 ATG16L2 SLC26A1 GPX3 PRC1 ECE2 NRSN2 GATC PARD6B ASB15
ARHGAP27 POLI FEZF1 ZNF655 SEC61G ASPM ELL2 PAPOLB SYK MMP7 C5orf34 MBOAT7 PPP1R14C RFXANK ISL1 ERN1 CXCL2 PCYOX1 KCNK7 ANAPC5 OIT3 TMEM50A KIF15 GPR15 CPNE1
PXK GGCX ANAPC4 GSK3B RPS26 NSD1 TIMP2 UBE2E3 GGA2 CLDN17 NR5A1 FAM50A YOD1 IK RPUSD4 MARS1 TRIM66 TCF21 PSMB5 LGALS8 SPEF2 DNMT3L NHLH2 HSPA13 NFKB2
TBXT CAPZA1 PRSS41 HORMAD1 CIB4 NUCB2 GANAB RNF135 SEC61A2 DSCAM SOX17 CFAP161 TACR2 CHMP6 RPS3 MORN4 LMOD3 RPS12 RCE1 ALDH3B1 EFNA4 STX3 CCNC PLEKHA3 ATP5IF1
FGFR3

Low expression (531):
HK3, A4GNT, FBXO24, CATSPERD, PARP10, ZNF770, ADTRP, SNAI3, POP1, ASCC1, ZNF608, FAM171A2, TRIM71, CABCOCO1, BZW2, GARIN5B, MRC2, OTOP1, CD40LG, PLEC, IER5, ZMYM1, TCAF2, POP5, FAM178B,
C8B, ERF, FHIP1A, BDKRB1, SPIC, CCR3, EPHA2, C19orf67, PIGO, PCGF3, RGS14, RSPO4, CCDC157, MUC5B, DUOXA2, HARBI1, IGFBP6, FAM90A1, PRPF8, SNX17, SLC25A46, KLHL31, PTCHD3, GBP6, FMO5,
TC2N, OR6B1, PDLIM4, SMAD6, CCDC121, MAPK14, OR4E2, F2RL3, DDR2, THOP1, ARHGEF19, LIAT1, SMAD3, NETO2, PSENEN, ECRG4, CLEC16A, POLR2H, PP2D1, SUCNR1, AGTR1, TRIM33, HMGCL, IL31RA, ZC3H4,
PPARGC1B, PDZK1IP1, RTL4, HES2, SMIM7, AHDC1, TTBK1, LSR, NMRK2, MYSM1, WDR27, ULK1, STARD13, MYADML2, RASEF, MAGEB18, MLLT10, SPTB, HOXC13, ZDHHC3, MED26, SYVN1, OCSTAMP, LRRTM3, TFDP2,
KCTD6, UPK1B, CFAP251, KATNIP, ATP6V1G3, MEX3A, TNFRSF25, SNTB2, EQTN, LYG1, TBXA2R, TTLL6, PRR29, CTBS, MS4A5, SLC37A4, NOBOX, B3GNT3, SPRY3, BHLHA9, VNN1, LRP4, POMT1, MLXIPL, ZNF438,
MIX23, FSTL3, NDUFAF4, METTL4, HSPB1, KDM7A, ZNF22, HTRA1, SPECC1, PADI1, COX11, OSM, USB1, ANKRD12, AADACL4, PRICKLE3, PLEKHG5, TNFSF12, ETFB, GORAB, ITGB4, MANBAL, MTFP1, GNA13, TRIB2,
TNNI2, SF3B3, DMRT2, PRMT2IP, NUP214, PANX3, S100A3, TTC9B, NAPRT, RBPJ, RAB7A, DUSP12, CENPO, MKKS, SELENOO, PKIB, TATDN3, ZNF358, THAP1, TMEM42, POLR1F, HEPH, HSPB2, DPP3, F7,
WASHC5, KYAT3, C3, SLC35G1, TAF5L, SERTAD3, CLEC12B, GGT6, SLC35D4, NFATC4, CFL2, TRIM6, TMEM60, SPTY2D1, IZUMO3, ACAT2, IL25, POLD3, FBXO47, PTPMT1, CYP1A2, POLR1B, TFAP2A, OR51D1, FPGT,
CYP4A11, MRPL46, GAB3, CFLAR, MRPL24, APOL2, MTERF1, LACTB, RAPGEF5, CPA2, BOP1, ADORA1, SCN11A, JMJD6, RBMX, DNA2, POP7, GGT1, SERPIND1, KLHL27, TMEM106A, TAS2R14, IKZF4, SLCO4A1, ZAR1,
B3GNT4, GLDN, ANG, OXA1L, BLM, BARX1, E2F4, COX10, TGM4, STPG3, PAQR9, MIDEAS, LRRC10B, CPS1, MROH9, LZIC, CDK5, CDKN3, HEPACAM2, ACTC1, DDX19A, ATF7IP2, OAZ3, GPR150, NMU,
DHDH, SKI, TMEM143, FAF1, RNF19A, KANK2, DNAI1, POFUT4, SLC51B, RPF1, PODN, KLHL6, GPR18, CHLSN, MFSD8, MATCAP1, POLL, MFRP, CCDC126, TRMT6, MYBPHL, LDLRAD3, AIRE, C15orf61, NFKBID,
TNFSF18, ESS2, PIP5K1C, TBX22, SUN2, UGP2, KIF9, CD7, NECAP2, NOX1, LAMTOR3, ALOX5AP, IRAK4, KCNE2, CLEC5A, MESP1, TBP, CPLX3, MAN2A1, DPPA2, SCNN1B, HOATZ, LRRC39, SH3TC2, WRN,
GPR157, DIABLO, CA5B, OR1M1, NOTCH1, SLC4A1, C11orf86, ROPN1L, RRP36, HEMK2, LRRC56, NCAPD2, DPM2, LRG1, PEX26, ACSM4, STAR, JPT2, OLR1, TRMT61A, HYAL2, HIF1AN, S100A14, UBTD2, MYO5B,
PRKAG1, PPP4R3B, PIBF1, ACKR5, TPCN1, TBC1D2, TMT1B, PYCR1, PRX, RBIS, LCN10, OR1J1, TSPAN9, TTLL10, ZNF567, PRDM15, INHBC, LZTS2, FCMR, ZBTB48, CYB5D2, SETD7, RDM1, TLE3, CHIT1,
SLC38A9, TMEM37, SGMS2, JARID2, SORBS1, GINS3, MRPL4, TTR, PTPRC, MECR, MUSTN1, ELOVL2, TMEM95, CRLF1, NCF1, DLGAP2, GPCPD1, FUT1, RPL37, SLC26A4, ARL5B, PRKCI, UBAC1, WFIKKN1, IGFALS,
THEM6, CPN1, SSTR4, POLDIP2, ST3GAL6, ADGRG3, PCYT1A, SELENOI, UPP1, LYPD8, PCCB, DDIT4, SLAIN1, INTS6L, THAP12, RRAGD, BTBD2, CMTM3, COL20A1, MAN1C1, PRRG1, AOX1, ANXA10, GPKOW, RYR1,
ZNF382, RHOD, MINDY3, ZNF513, ZNF282, ARL13B, UNC50, SYT8, PRRG2, COL5A1, PHF21A, XYLB, NLRP10, IKBKB, GNPTAB, RFT1, DPF3, POU2F1, APOA4, BTBD16, ZWILCH, NHP2, TRIM47, SPATC1, PSMG2,
CA5A, GLCCI1, PELI2, MLLT6, TMEM135, SERPINA10, UBQLN3, SESN2, FUT2, C20orf173, DDX25, TRADD, TICAM2, RUBCNL, TUT4, RUSC2, MBD3, KCNU1, HOXA5, PLAAT3, SPATA3, TSEN54, MAD2L2, LOC100129520, IKZF5,
STX6, NUDT5, SLC37A2, IFNGR2, GPRC6A, WHR1, SLC36A3, FBXW7, EIF2AK3, PDGFD, ARMC3, CLEC4F, CCDC70, IL13, AQP7, ZBTB18, ZNF174, TXK, NCOA2, DND1, EAF1, GNB5, SPACA9, ALG1, POLRMT,
AGFG2, DVL3, OFD1, RWDD4, KLB, MTF1, DPH1, MED23, KPNA4, SOAT1, RABEP2, IFT88, SLC41A2, TRIM35, NINL, PABPC1, ABCA6, ACTR6, IFT46, CNGA1, UBR7, LSMEM1, IL9R, APOOL, ZNF274,
ZBTB10, REN, BSND, GPR180, DEF6, CHST15, TMEM140, SLC16A7, RAB8A, ZNF467, SLC17A7, SLC46A1, XK, STK40, MAPK13, AWAT2, MTPAP, CLN8, LTB, FEM1A, NASP, GUCA1B, TMEM174, RAB3IP, ABLIM2,
PKN3, C2orf76, GMPPB, LIPI, PTGIR, TM4SF4
